Organism: Mus musculus (genes given as human orthologs)
Source: Harmonizome dataset CellMarker Gene-Cell Type Associations
Set type: cell type
Association: gene-cell type associations by data aggregation
Measurement: association by data aggregation

Genes (10):
- AREG (amphiregulin)
- CTLA4 (cytotoxic T-lymphocyte associated protein 4)
- FOXP3 (forkhead box P3)
- IKZF2 (IKAROS family zinc finger 2)
- IL10 (interleukin 10)
- IL2RA (interleukin 2 receptor subunit alpha)
- KLRG1 (killer cell lectin like receptor G1)
- PDCD1 (programmed cell death 1)
- PENK (proenkephalin)
- TIGIT (T cell immunoreceptor with Ig and ITIM domains)

Set: Regulatory T(Treg) cell_Arm_Mouse
Regulatory T(Treg) cell cell from Arm tissue from Mouse (CL_0000815) (CellMarker)
